Phenotype: Poikiloderma
Organism: Homo sapiens
Source: Human Phenotype Ontology gene annotations
Poikiloderma refers to a patch of skin with (1) reticulated hypopigmentation and hyperpigmentation, (2) wrinkling secondary to epidermal atrophy, and (3) telangiectasias.
Identifier: HP:0001029
Parent terms: is a Abnormal skin morphology

Genes with this phenotype in their diseases (25):
- FERMT1 (FERM domain containing kindlin 1): Kindler epidermolysis bullosa (ORPHA:2908, very frequent); Kindler syndrome (OMIM:173650, 11/11)
- ERCC3 (ERCC excision repair 3, TFIIH core complex helicase subunit): Xeroderma pigmentosum-Cockayne syndrome complex (ORPHA:220295, very frequent); Xeroderma pigmentosum (ORPHA:910, very frequent)
- XPC (XPC complex subunit, DNA damage recognition and repair factor): xeroderma pigmentosum group C (OMIM:278720); Xeroderma pigmentosum (ORPHA:910, very frequent)
- CTLA4 (cytotoxic T-lymphocyte associated protein 4): Classic mycosis fungoides (ORPHA:2584, frequent)
- BLM (BLM RecQ like helicase): Bloom syndrome (ORPHA:125, occasional)
- DDB2 (damage specific DNA binding protein 2): xeroderma pigmentosum group E (OMIM:278740); Xeroderma pigmentosum (ORPHA:910, very frequent)
- MTX2 (metaxin 2): mandibuloacral dysplasia progeroid syndrome (OMIM:619127, 1/7)
- ANAPC1 (anaphase promoting complex subunit 1): Rothmund-Thomson syndrome type 1 (OMIM:618625, 10/10); Rothmund-Thomson syndrome type 1 (ORPHA:221008, very frequent)
- COL7A1 (collagen type VII alpha 1 chain): Localized dystrophic epidermolysis bullosa, acral form (ORPHA:158673, frequent)
- LTV1 (LTV1 ribosome biogenesis factor): inflammatory poikiloderma with hair abnormalities and acral keratoses (OMIM:620199, 4/4)
- ERCC4 (ERCC excision repair 4, endonuclease catalytic subunit): Xeroderma pigmentosum-Cockayne syndrome complex (ORPHA:220295, very frequent); Xeroderma pigmentosum (ORPHA:910, very frequent)
- XPA (XPA, DNA damage recognition and repair factor): xeroderma pigmentosum group A (OMIM:278700); Xeroderma pigmentosum (ORPHA:910, very frequent)
- ERCC2 (ERCC excision repair 2, TFIIH core complex helicase subunit): Xeroderma pigmentosum-Cockayne syndrome complex (ORPHA:220295, very frequent); xeroderma pigmentosum group D (OMIM:278730); Xeroderma pigmentosum (ORPHA:910, very frequent)
- FAM111B (FAM111 trypsin like peptidase B): hereditary sclerosing poikiloderma with tendon and pulmonary involvement (OMIM:615704, 8/8)
- IARS2 (isoleucyl-tRNA synthetase 2, mitochondrial): cataract-growth hormone deficiency-sensory neuropathy-sensorineural hearing loss-skeletal dysplasia syndrome (OMIM:616007, 1/1)
- ERCC5 (ERCC excision repair 5, endonuclease): Xeroderma pigmentosum-Cockayne syndrome complex (ORPHA:220295, very frequent); Xeroderma pigmentosum (ORPHA:910, very frequent)
- DNA2 (DNA replication helicase/nuclease 2): Rothmund-Thomson syndrome type 4 (OMIM:620819, 7/7)
- RNU7-1 (RNA, U7 small nuclear 1): Aicardi-Goutieres syndrome 9 (OMIM:619487, 1/16)
- ERCC6 (ERCC excision repair 6, chromatin remodeling factor): De Sanctis-Cacchione syndrome (OMIM:278800)
- RECQL4 (RecQ like helicase 4): RAPADILINO syndrome (ORPHA:3021); Baller-Gerold syndrome (ORPHA:1225, occasional); Rothmund-Thomson syndrome type 2 (ORPHA:221016, very frequent); 2 more
- USB1 (U6 snRNA biogenesis phosphodiesterase 1): poikiloderma with neutropenia (OMIM:604173, 9/9)
- LMNA (lamin A/C): dilated cardiomyopathy-hypergonadotropic hypogonadism syndrome (OMIM:212112, 1/1); mandibuloacral dysplasia with type A lipodystrophy (OMIM:248370, 1/1)
- TNFRSF1B (TNF receptor superfamily member 1B): Classic mycosis fungoides (ORPHA:2584, frequent)
- CD28 (CD28 molecule): Classic mycosis fungoides (ORPHA:2584, frequent)
- POLH (DNA polymerase eta): Xeroderma pigmentosum variant (ORPHA:90342, very frequent); xeroderma pigmentosum variant type (OMIM:278750)

Genes in whose patients this phenotype was looked for and not seen (1):
- RECQL4 : rapadilino syndrome (OMIM:266280, 0/14)
